# spliceosomal snRNP complex

Organism: Rattus norvegicus
Source: Gene Ontology annotations
Aspect: cellular component
Further genes annotated only to more specific terms: 893
Evidence codes: IEA electronic annotation; ISO sequence orthology

A small ribonucleoprotein complex involved in formation of the spliceosome.

Genes annotated directly (1):
- Prpf4 (pre-mRNA splicing tri-snRNP complex factor PRPF4): part of, IEA; ISO

Genes annotated directly: part of, IEA (4):
Sf3b3, Snrnp35, Snrpa, Snrpb2

Identifier: GO:0097525
Parent terms: is a small nuclear ribonucleoprotein complex
Child terms with annotated genes: U5 snRNP (30); U1 snRNP (89); U2 snRNP (77); U4 snRNP (48); U6 snRNP (636); U4atac snRNP (3); U6atac snRNP (18); U11 snRNP (8); U12 snRNP (4); U11/U12 snRNP (23); U4/U6 snRNP (3); spliceosomal tri-snRNP complex (714)
